Gene set: PMC6767864 F2
Species: Homo sapiens
Database: Enrichr library PFOCR Pathways 2023
Study: PMC6767864
Set type: genes read from a pathway figure of a published paper
Resource: https://pfocr.wikipathways.org/

Genes (23):
IFNA1, IFNA11, IFNA12, IFNA13, IFNA14, IFNA15, IFNA16, IFNA2, IFNA4, IFNA5, IFNA6, IFNA7, IFNA9, IFNAB, IFNAR2, IFNLR1, IRF9, ISG15, JAK1, STAT1, STAT2, TYK2, USP18
